Organism: Homo sapiens
Source: miEAA, MNDR precursor

microRNAs (417):
hsa-mir-381, hsa-mir-200c, hsa-mir-425, hsa-mir-522, hsa-mir-10a, hsa-mir-1229, hsa-mir-567, hsa-mir-202, hsa-mir-490, hsa-mir-758, hsa-mir-487b, hsa-mir-454, hsa-mir-144, hsa-mir-1290, hsa-mir-378h, hsa-mir-150, hsa-mir-18b, hsa-mir-384, hsa-mir-502, hsa-mir-346, hsa-mir-542, hsa-mir-557, hsa-mir-133b, hsa-mir-1323, hsa-mir-485,
hsa-mir-451a, hsa-mir-944, hsa-mir-582, hsa-mir-1915, hsa-mir-661, hsa-mir-652, hsa-mir-491, hsa-mir-641, hsa-mir-143, hsa-mir-492, hsa-mir-375, hsa-mir-449c, hsa-mir-452, hsa-mir-487a, hsa-mir-149, hsa-mir-569, hsa-mir-552, hsa-mir-29c, hsa-mir-147b, hsa-mir-185, hsa-mir-3940, hsa-mir-139, hsa-mir-642a, hsa-mir-369, hsa-mir-605,
hsa-mir-208a, hsa-mir-378c, hsa-mir-596, hsa-mir-483, hsa-mir-134, hsa-mir-3163, hsa-mir-379, hsa-mir-424, hsa-let-7c, hsa-mir-31, hsa-mir-1247, hsa-mir-766, hsa-mir-572, hsa-mir-215, hsa-mir-198, hsa-mir-302d, hsa-mir-570, hsa-mir-450b, hsa-mir-501, hsa-mir-564, hsa-mir-152, hsa-mir-371a, hsa-mir-30b, hsa-mir-378i, hsa-mir-659,
hsa-mir-1207, hsa-mir-378g, hsa-mir-615, hsa-mir-646, hsa-mir-526b, hsa-mir-374b, hsa-let-7e, hsa-mir-301a, hsa-mir-1202, hsa-mir-34b, hsa-mir-410, hsa-mir-591, hsa-mir-655, hsa-mir-320e, hsa-mir-518c, hsa-mir-589, hsa-mir-199b, hsa-mir-498, hsa-mir-206, hsa-mir-193b, hsa-mir-337, hsa-mir-548b, hsa-mir-98, hsa-mir-1299, hsa-mir-20a,
hsa-mir-130a, hsa-mir-500b, hsa-mir-372, hsa-mir-1179, hsa-mir-595, hsa-mir-600, hsa-mir-448, hsa-mir-345, hsa-mir-583, hsa-mir-378e, hsa-mir-376b, hsa-mir-146b, hsa-mir-3196, hsa-mir-1287, hsa-mir-221, hsa-mir-1181, hsa-mir-331, hsa-mir-151b, hsa-mir-96, hsa-mir-517a, hsa-mir-499a, hsa-mir-1227, hsa-mir-517c, hsa-mir-599, hsa-mir-2355,
hsa-mir-183, hsa-mir-506, hsa-mir-148a, hsa-mir-188, hsa-mir-708, hsa-mir-532, hsa-mir-660, hsa-mir-647, hsa-mir-296, hsa-mir-449a, hsa-mir-765, hsa-mir-224, hsa-mir-186, hsa-mir-1258, hsa-mir-140, hsa-mir-367, hsa-mir-505, hsa-mir-657, hsa-mir-1827, hsa-mir-127, hsa-mir-142, hsa-mir-520g, hsa-mir-378f, hsa-mir-767, hsa-mir-17,
hsa-mir-544a, hsa-mir-520h, hsa-mir-1245b, hsa-mir-1273c, hsa-mir-885, hsa-mir-518e, hsa-mir-3186, hsa-mir-4306, hsa-mir-423, hsa-mir-122, hsa-mir-370, hsa-mir-421, hsa-mir-300, hsa-mir-497, hsa-mir-130b, hsa-mir-942, hsa-mir-711, hsa-mir-648, hsa-mir-34c, hsa-mir-1183, hsa-mir-106a, hsa-mir-518f, hsa-mir-32, hsa-mir-577, hsa-mir-204,
hsa-mir-155, hsa-mir-616, hsa-mir-195, hsa-mir-1471, hsa-mir-211, hsa-mir-363, hsa-mir-545, hsa-mir-340, hsa-mir-148b, hsa-mir-494, hsa-mir-383, hsa-mir-136, hsa-mir-524, hsa-mir-488, hsa-mir-598, hsa-mir-30a, hsa-mir-519b, hsa-mir-561, hsa-mir-602, hsa-mir-520c, hsa-mir-217, hsa-mir-519e, hsa-mir-627, hsa-let-7b, hsa-mir-1271,
hsa-mir-411, hsa-mir-339, hsa-mir-1293, hsa-mir-625, hsa-mir-299, hsa-mir-151a, hsa-mir-191, hsa-mir-499b, hsa-mir-1224, hsa-mir-137, hsa-mir-619, hsa-mir-3151, hsa-mir-99a, hsa-mir-324, hsa-mir-141, hsa-mir-608, hsa-mir-633, hsa-mir-362, hsa-mir-377, hsa-mir-10b, hsa-mir-635, hsa-mir-513b, hsa-mir-99b, hsa-mir-187, hsa-mir-147a,
hsa-mir-93, hsa-mir-200b, hsa-mir-373, hsa-mir-1305, hsa-let-7d, hsa-mir-519d, hsa-mir-590, hsa-mir-507, hsa-mir-629, hsa-mir-376c, hsa-mir-190a, hsa-mir-636, hsa-mir-19a, hsa-mir-182, hsa-mir-1322, hsa-mir-484, hsa-mir-200a, hsa-mir-662, hsa-mir-718, hsa-mir-1246, hsa-mir-1296, hsa-mir-1301, hsa-mir-1266, hsa-mir-500a, hsa-mir-107,
hsa-mir-335, hsa-mir-216b, hsa-mir-610, hsa-mir-1256, hsa-mir-146a, hsa-mir-551a, hsa-mir-33a, hsa-mir-431, hsa-mir-342, hsa-mir-575, hsa-mir-302a, hsa-mir-520e, hsa-mir-422a, hsa-mir-632, hsa-mir-614, hsa-mir-302e, hsa-mir-1180, hsa-mir-1245a, hsa-mir-298, hsa-mir-196b, hsa-mir-27a, hsa-mir-205, hsa-mir-365b, hsa-mir-508, hsa-mir-28,
hsa-mir-23a, hsa-mir-330, hsa-mir-21, hsa-mir-328, hsa-mir-365a, hsa-mir-382, hsa-mir-519c, hsa-mir-510, hsa-mir-432, hsa-mir-325, hsa-mir-1231, hsa-mir-29a, hsa-mir-630, hsa-mir-624, hsa-mir-544b, hsa-mir-455, hsa-mir-493, hsa-mir-638, hsa-mir-668, hsa-mir-1303, hsa-mir-208b, hsa-mir-603, hsa-mir-16-2, hsa-mir-323a, hsa-mir-548c,
hsa-mir-1286, hsa-mir-628, hsa-mir-650, hsa-mir-197, hsa-let-7g, hsa-mir-181d, hsa-mir-523, hsa-mir-1236, hsa-mir-92b, hsa-mir-154, hsa-mir-525, hsa-mir-16-1, hsa-mir-361, hsa-mir-744, hsa-mir-214, hsa-mir-302c, hsa-mir-622, hsa-mir-25, hsa-mir-100, hsa-mir-592, hsa-mir-2110, hsa-mir-611, hsa-mir-302f, hsa-mir-15b, hsa-mir-675,
hsa-mir-18a, hsa-mir-658, hsa-mir-297, hsa-mir-22, hsa-mir-216a, hsa-mir-30d, hsa-mir-132, hsa-mir-637, hsa-mir-33b, hsa-mir-106b, hsa-mir-571, hsa-mir-409, hsa-mir-4257, hsa-mir-126, hsa-mir-1234, hsa-let-7i, hsa-mir-125a, hsa-mir-1249, hsa-mir-663a, hsa-mir-210, hsa-mir-1260a, hsa-mir-769, hsa-mir-27b, hsa-mir-584, hsa-mir-621,
hsa-mir-612, hsa-mir-181c, hsa-mir-511, hsa-mir-429, hsa-mir-23b, hsa-mir-301b, hsa-mir-378b, hsa-mir-520f, hsa-mir-935, hsa-mir-338, hsa-mir-451b, hsa-mir-933, hsa-mir-654, hsa-mir-378a, hsa-mir-323b, hsa-mir-3148, hsa-mir-671, hsa-mir-640, hsa-mir-513c, hsa-mir-520b, hsa-mir-433, hsa-mir-15a, hsa-mir-873, hsa-mir-617, hsa-mir-184,
hsa-mir-1228, hsa-mir-1297, hsa-mir-26b, hsa-mir-223, hsa-mir-20b, hsa-mir-922, hsa-mir-601, hsa-mir-222, hsa-mir-95, hsa-mir-489, hsa-mir-520d, hsa-mir-326, hsa-mir-1909, hsa-mir-663b, hsa-mir-320a, hsa-mir-527, hsa-mir-1469, hsa-mir-504, hsa-mir-193a, hsa-mir-30e, hsa-mir-374a, hsa-mir-135b, hsa-mir-212, hsa-mir-642b, hsa-mir-518b,
hsa-mir-190b, hsa-mir-34a, hsa-mir-874, hsa-mir-192, hsa-mir-1275, hsa-mir-495, hsa-mir-2861, hsa-mir-938, hsa-mir-539, hsa-mir-145, hsa-mir-302b, hsa-mir-520a, hsa-mir-503, hsa-mir-760, hsa-mir-449b, hsa-mir-574, hsa-mir-593

microRNA set: Fatty liver alcoholic
